Ceramide kinase (CERK)
Therapeutic Target Database, literature-reported target

Gene: CERK
Synonyms: hCERK; Lipid kinase 4; LK4; KIAA1646; Acylsphingosine kinase
EC number: EC 2.7.1.138
Function: Catalyzes specifically the phosphorylation of ceramide to form ceramide 1-phosphate. Acts efficiently on natural and analog ceramides (C6, C8, C16 ceramides, and C8-dihydroceramide), to a lesser extent on C2-ceramide and C6-dihydroceramide, but not on other lipids, such as various sphingosines. Shows a greater preference for D-erythro isomer of ceramides. Binds phosphoinositides.

Drugs by highest clinical status
Investigative: NVP 231 (inhibitor)
